glial cell apoptotic process
Mus musculus, Gene Ontology annotations

Any apoptotic process in a glial cell, a non-neuronal cell of the nervous system.

Identifier: GO:0034349
Synonyms: apoptosis of glia; apoptosis of glial cells; glia apoptosis; glia programmed cell death by apoptosis; glial cell programmed cell death by apoptosis; programmed cell death of glia by apoptosis
Parent terms: is a apoptotic process
Child terms with annotated genes: oligodendrocyte apoptotic process (3)
Aspect: biological process
Evidence codes: IEA electronic annotation; IMP mutant phenotype

Genes annotated directly (3):
- Casp3 (caspase 3): acts upstream of or within, IMP (occurs in dorsal root ganglion) PMID:11549719; IMP (occurs in trigeminal ganglion) PMID:11549719 | involved in, IEA
- Rb1 (RB transcriptional corepressor 1): acts upstream of or within, IMP (occurs in central nervous system) PMID:11549719; IMP (occurs in peripheral nervous system) PMID:11549719
- Casp9 (caspase 9): involved in, IEA

Further genes annotated to more specific terms (3):
Enpp1, Trp53, Tnfrsf21
